Organism: Homo sapiens
Source: Enrichr library lncHUB lncRNA Co-Expression
Set type: genes whose expression correlates most with the named gene across public RNA-seq samples
Resource: https://amp.pharm.mssm.edu/lnchub/

Genes (100):
ADAT3 ALG12 AMER1 ANKRD11 ANKRD54 ANKRD9 ARHGAP11A BRD1 CAPN15 CCDC134 CCDC85C CDC45 CENPM CEP152 CHAF1A CLPB CLSPN CSNK1G2 DEPDC5 DESI1 DHCR7 DNAJB7 DOT1L EP300 FANCA
FBRSL1 FBXL18 FDFT1 FDX1 FOXK1 FOXRED2 GGA1 GNL3L GTPBP1 GTSE1 HASPIN HCFC1 HMGCR HMGCS1 HPS4 IBA57 INCENP KIF18B L3MBTL2 LDLR LMNB2 LONP1 LSS MCAT MCM5
MIEF1 MVD MYO19 MYPOP NCLN NDOR1 NDUFA6 NOL12 NR5A1 NUP188 NUP50 PARVB POLDIP3 POLQ POLR1A PRR14L RANGAP1 RBM14 RCCD1 REXO1 RNF126 RPAP1 SAMM50 SBF1 SH3BP1
SLC35E4 SLC7A1 SLX4 SREBF2 TCF20 TEX22 TICRR TMEM201 TMPPE TONSL TOP3B TRABD TRMU TTLL12 XPNPEP3 XRCC3 XRCC6 ZBED4 ZC3H7B ZDHHC8 ZFP64 ZNF142 ZNF598 ZNF70 ZSCAN22

Set: SREBF2-AS1
